Organism: Homo sapiens
Source: Harmonizome dataset GeneRIF Biological Term Annotations
Set type: biological term
Association: gene-biological term associations from literature-supported statements describing functions of genes
Measurement: association by literature curation

Genes (14):
RO60, CCN1, PRKD1, MRE11, APOE, ABCB1, SOX2, GZMB, SLC25A31, CCDC88A, NR4A2, EGFR, CTNNB1, IFNG

Gene list: dichotomy
